equilibrioception
Sus scrofa, Gene Ontology annotations

The series of events required for an organism to receive an orientational stimulus, convert it to a molecular signal, and recognize and characterize the signal. Equilibrioception refers to a combination of processes by which an organism can perceive its orientation with respect to gravity. In animals, stimuli come from labyrinth system of the inner ears, monitoring the direction of motion; visual stimuli, with information on orientation and motion; pressure receptors, which tell the organism which body surfaces are in contact with the ground; and proprioceptive cues, which report which parts of the body are in motion.

Identifier: GO:0050957
Synonyms: sensory perception of orientation with respect to gravity
Parent terms: is a sensory perception; part of neuromuscular process controlling balance
Aspect: biological process
Evidence codes: IBA biological aspect of ancestor; IEA electronic annotation

Genes annotated directly (4):
- USH1G (USH1 protein network component sans): involved in, IEA
- PCDH15 (protocadherin related 15): involved in, IEA
- MYO7A (myosin VIIA): involved in, IEA
- CLRN1 (clarin 1): involved in, IBA; IEA
